immunodeficiency-centromeric instability-facial anomalies syndrome 3
Rattus norvegicus, Alliance of Genome Resources disease annotations

An immunodeficiency-centromeric instability-facial anomalies syndrome characterized by autosomal recessive inheritance, recurrent infections in childhood and variable dysmorphic facial features that has material basis in homozygous mutation in the CDCA7 gene on chromosome 2q31.

Identifier: DOID:0090010
Synonyms: CDCA7-related condition; ICF3; ICF syndrome 3
Parent terms: is a immunodeficiency-centromeric instability-facial anomalies syndrome
Evidence codes: IEA electronic annotation

Associated genes (1):
- Cdca7 (cell division cycle associated 7): implicated via orthology, IEA based on CDCA7 (Hsa)
